Organism: Rattus norvegicus
Source: Gene Ontology annotations
Aspect: biological process
Evidence codes: ISO sequence orthology; ISS sequence or structural similarity

Genes annotated directly (1):
- Cited1 (Cbp/p300 interacting transactivator with ED-rich tail 1): involved in, ISS; ISO

Further genes annotated to more specific terms (2):
Hspb1, Sbno2

GO term: response to interleukin-11
Any process that results in a change in state or activity of a cell or an organism (in terms of movement, secretion, enzyme production, gene expression, etc.) as a result of an interleukin-11 stimulus.
Identifier: GO:0071105
Synonyms: response to IL-11
Parent terms: is a response to cytokine
Child terms with annotated genes: cellular response to interleukin-11 (2)
